GO term: phosphatidylinositol lysophospholipase A1 activity
Species: Bos taurus
Database: Gene Ontology annotations
Description: Catalysis of the reaction: a 1-acyl-sn-glycero-3-phospho-(1D-myo-inositol) + H2O = sn-glycero-3-phospho-1D-myo-inositol + a fatty acid + H+.
Identifier: GO:0120561
Synonyms: phosphatidylinositol lysophospholipase A1-type activity
Parent terms: is a lysophospholipase A1 activity
Aspect: molecular function
Evidence codes: IEA electronic annotation

Genes annotated directly (1):
- ABHD12 (abhydrolase domain containing 12, lysophospholipase): enables, IEA
